GO term: triglyceride homeostasis
Species: Homo sapiens
Database: Gene Ontology annotations
Description: Any process involved in the maintenance of an internal steady state of triglyceride within an organism or cell.
Identifier: GO:0070328
Synonyms: triacylglycerol homeostasis
Parent terms: is a acylglycerol homeostasis
Child terms with annotated genes: intracellular triglyceride homeostasis (10)
Aspect: biological process
Evidence codes: IBA biological aspect of ancestor; IDA direct assay; IEA electronic annotation; IGI genetic interaction; IMP mutant phenotype; ISS sequence or structural similarity; NAS non-traceable author statement

Genes annotated directly (26):
- ACSM2A (acyl-CoA synthetase medium chain family member 2A): involved in, NAS PMID:16521160
- ANGPTL3 (angiopoietin like 3): acts upstream of or within, IGI with ANGPTL8 PMID:23150577 | involved in, ISS; IBA; IEA
- ANGPTL4 (angiopoietin like 4): involved in, ISS; IBA; IEA
- ANGPTL8 (angiopoietin like 8): acts upstream of or within, IGI with ANGPTL3 PMID:23150577 | involved in, IDA PMID:25417115; IEA; IBA
- APOA1 (apolipoprotein A1): involved in, IDA PMID:21571275
- APOA5 (apolipoprotein A5): involved in, IMP PMID:18635818; IDA PMID:19121291
- APOC1 (apolipoprotein C1): involved in, IDA PMID:15576844
- APOC2 (apolipoprotein C2): involved in, IMP PMID:17018885
- APOC3 (apolipoprotein C3): involved in, IMP PMID:18767813; IBA
- APOC4 (apolipoprotein C4): involved in, IMP PMID:8827523; IBA
- CETP (cholesteryl ester transfer protein): involved in, IDA PMID:2833496; IBA
- GCKR (glucokinase regulator): involved in, IMP PMID:19526250; IMP PMID:20668700
- GPIHBP1 (glycosylphosphatidylinositol anchored high density lipoprotein binding protein 1): involved in, IMP PMID:20124439; NAS PMID:30559189; IBA
- LIPC (lipase C, hepatic type): involved in, IMP PMID:1883393
- LPL (lipoprotein lipase): involved in, IGI with APOC2 PMID:17018885; NAS PMID:30559189
- MIR208A (microRNA 208a): acts upstream of, ISS (occurs in heart)
- MIR33A (microRNA 33a): involved in, ISS (occurs in liver)
- MIR34A (microRNA 34a): involved in, ISS (occurs in liver; occurs in blood plasma)
- MIR379 (microRNA 379): involved in, ISS (occurs in blood plasma; occurs in liver) PMID:25510864
- MLXIPL (MLX interacting protein like): involved in, NAS PMID:19571538
- MTLN (mitoregulin): involved in, IMP PMID:32243843
- OSBPL11 (oxysterol binding protein like 11): involved in, IMP (part of fat cell differentiation) PMID:23028956
- OSBPL8 (oxysterol binding protein like 8): involved in, IDA (part of fat cell differentiation) PMID:23028956
- PLA2G12B (phospholipase A2 group XIIB): involved in, IBA
- PNPLA8 (patatin like domain 8, phospholipase A2): involved in, IMP PMID:17213206; IEA
- RORA (RAR related orphan receptor A): involved in, IMP PMID:11053433; IEA

Genes annotated directly: involved in, ISS; IEA (5):
APOE, HNF4A, IL18, NR1H3, SCARB1

Genes annotated directly: involved in, IEA (8):
- ABCG5 (ATP binding cassette subfamily G member 5)
- ABCG8 (ATP binding cassette subfamily G member 8)
- ADORA1 (adenosine A1 receptor)
- BLOC1S6 (biogenesis of lysosomal organelles complex 1 subunit 6)
- FBN1 (fibrillin 1)
- MAP2K1 (mitogen-activated protein kinase kinase 1)
- MED13 (mediator complex subunit 13)
- NR1H4 (nuclear receptor subfamily 1 group H member 4)

Complexes and other annotated entities (1):
- LPL-GPIHBP1 triglyceride-rich lipoprotein processing complex: involved in, NAS PMID:30559189

Further genes annotated to more specific terms (9):
LDAH, XBP1, DGAT2, SLC25A27, FUNDC2, C1QTNF3, SIRT1, PNPLA2, FITM2
